GO term: regulation of pentose-phosphate shunt
Species: Macaca mulatta
Database: Gene Ontology annotations
Description: Any process that modulates the frequency, rate or extent of the pentose-phosphate shunt, the process in which glucose is oxidized, coupled to NADPH synthesis.
Identifier: GO:0043456
Synonyms: regulation of pentose phosphate pathway; regulation of pentose phosphate shunt; regulation of pentose-phosphate pathway
Parent terms: is a regulation of generation of precursor metabolites and energy; is a regulation of carbohydrate catabolic process; is a regulation of NADP metabolic process
Regulates: regulates pentose-phosphate shunt
Child terms with annotated genes: negative regulation of pentose-phosphate shunt (2); positive regulation of pentose-phosphate shunt (1)
Aspect: biological process
Evidence codes: IBA biological aspect of ancestor; IEA electronic annotation

Genes annotated directly (3):
- CCND2 (cyclin D2): involved in, IEA
- TIGAR (TP53 induced glycolysis regulatory phosphatase): involved in, IEA
- C12orf5: involved in, IBA; IEA

Further genes annotated to more specific terms (2):
- ALDOB (aldolase, fructose-bisphosphate B)
- TP53 (tumor protein p53)
